Organism: Mus musculus
Source: MSigDB 2026.2.Mm, GO biological process

Members (22):
Sinhcaf, Sap30, Sap30l, Ing1, Suds3, Bmp7, Ing2, Rbbp7, Arid4b, Loxl2, Brms1, Tet1, Brms1l, Arid4a, Rbbp4, Sap130, Wnt9b, Sin3a, Hdac2, Hdac1, Zfp706, Ogt

Gene set: GOBP_NEGATIVE_REGULATION_OF_STEM_CELL_POPULATION_MAINTENANCE
negative regulation of stem cell population maintenance
Exact source: GO:1902455
